# ribonuclease P RNA binding

Organism: Rattus norvegicus
Source: Gene Ontology annotations
Aspect: molecular function
Evidence codes: IBA biological aspect of ancestor; IEA electronic annotation; ISO sequence orthology; ISS sequence or structural similarity

Binding to RNA subunit of ribonuclease P.

Genes annotated directly (10):
- Pop4 (POP4 ribonuclease P/MRP subunit): enables, IEA; ISS; IBA; ISO
- Rpp14 (ribonuclease P/MRP subunit p14): enables, ISO
- Rpp30 (ribonuclease P/MRP subunit p30): enables, IEA; ISO
- Pop5 (POP5 ribonuclease P/MRP subunit): enables, IEA; IBA; ISO
- Pop1 (POP1 ribonuclease P/MRP subunit): enables, IEA; ISO
- Rpp25 (ribonuclease P/MRP subunit p25): enables, ISS; IEA; ISO
- Rpp40 (ribonuclease P/MRP subunit p40): enables, ISS; ISO
- Rpp21 (ribonuclease P subunit p21): enables, ISO
- Pop7 (POP7 ribonuclease P/MRP subunit): enables, IEA; ISO
- Rpp38 (ribonuclease P/MRP subunit p38): enables, IBA; IEA; ISO

Identifier: GO:0033204
Synonyms: RNase P RNA binding
Parent terms: is a RNA binding
